silencing: normal (N-ribosylnicotinamide)
Saccharomyces cerevisiae S288C, Saccharomyces Genome Database phenotype annotations

Parent terms: is a silencing: normal

Genes whose perturbation gives this phenotype (1):
- NPT1 (nicotinate phosphoribosyltransferase): null, classical genetics PMID:17482543
